# positive regulation of cyclase activity (GO:0031281)

Organism: Rattus norvegicus
Source: miEAA, GO Annotations indirect mature

microRNAs (2):
rno-miR-24-3p, rno-miR-350
